microRNA set: GO0060406 positive regulation of penile erection
Species: Homo sapiens
Database: miEAA, miRWalk GO mature

microRNAs (2):
- hsa-miR-1-3p
- hsa-miR-335-5p
